Heliothis virescens: curated Gene Ontology annotations
Source: UniProt-GOA
Evidence codes: EXP inferred from experiment; IDA direct assay; IPI physical interaction; ISS sequence or structural similarity; ND no data

alcohol-forming very long-chain fatty acyl-CoA reductase (NADP+) activity (molecular function, GO:0080019)
- hvpg0105 (Fatty acyl-CoA reductase): enables, IDA PMID:23537692

protein binding (molecular function, GO:0005515)
- Q7SIF6 (NR LBD domain-containing protein): enables, IPI with UniProtKB:O18473 PMID:14595375
- EcR (Ecdysone receptor): enables, IPI with UniProtKB:Q7SIF6 PMID:14595375

cellular_component (cellular component, GO:0005575)
- DHFR (Dihydrofolate reductase): is active in, ND

endoplasmic reticulum (cellular component, GO:0005783)
- hvpg0105: part of, IDA PMID:23537692

extracellular region (cellular component, GO:0005576)
- P86354 (Viresin): located in, EXP PMID:10651803
- P86359 (Attacin): located in, ISS
- P86356 (Apolipophorin-3): located in, ISS
- P86357 (Chitinase-like protein): located in, ISS
- P86358 (Gloverin): located in, ISS
